# branchial arch artery

Organism: Mus musculus
Source: Alliance of Genome Resources curated wild-type expression
Aspect: anatomical structure

Genes expressed here (43):
- Mapk7 (mitogen-activated protein kinase 7): (TS15, RNA in situ) PMID:12093914
- Cd44 (CD44 antigen): (TS17, immunohistochemistry) PMID:7507029
- Jag1 (jagged 1): (TS17, RNA in situ) PMID:10556292
- Foxc2 (forkhead box C2): (TS17, RNA in situ) PMID:15664398; (TS19, RNA in situ) PMID:15664398; 1 more
- Tagln (transgelin): (TS15, RNA in situ) PMID:12093914
- Fzd2 (frizzled class receptor 2): (TS16, RNA in situ) PMID:11303904
- Fzd4 (frizzled class receptor 4): (TS19, RNA in situ) PMID:18364260
- Lrrn1 (leucine rich repeat protein 1, neuronal): (TS17, RNA in situ) PMID:18848646
- Tek (TEK receptor tyrosine kinase): (TS14, RNA in situ) PMID:1630810
- Ntrk2 (neurotrophic tyrosine kinase, receptor, type 2): (TS19, RNA in situ) PMID:8223273
- Gap43 (growth associated protein 43): (TS18, RNA in situ) PMID:12106019
- Acta2 (actin alpha 2, smooth muscle, aorta): (TS15, immunohistochemistry) PMID:12093914
- Esam (endothelial cell-specific adhesion molecule): (TS15, RNA in situ) PMID:11279107
- Edn1 (endothelin 1): (TS19, RNA in situ) PMID:12413905; (TS19, RNA in situ) PMID:10479458; 5 more
- Ednra (endothelin receptor type A): (TS17, RNA in situ) PMID:15664398; (TS19, RNA in situ) PMID:15664398
- Notch1 (notch 1): (TS15, immunohistochemistry) PMID:31813956
- Emcn (endomucin): (TS15, immunohistochemistry) PMID:21852397
- Zmiz1 (zinc finger, MIZ-type containing 1): (TS15, RNA in situ) PMID:18053775
- Htra1 (HtrA serine peptidase 1): (TS15, RNA in situ) PMID:18570253
- Glmn (glomulin, FKBP associated protein): (TS19, RNA in situ) PMID:15053987
- Ahnak (AHNAK nucleoprotein): (TS13, immunohistochemistry) PMID:11284963
- Sema3c (sema domain, immunoglobulin domain (Ig), short basic domain, secreted, (semaphorin) 3C): (TS17, RNA in situ) PMID:11688556
- Ntrk3 (neurotrophic tyrosine kinase, receptor, type 3): (TS19, RNA in situ) PMID:8223273
- Cd248 (CD248 antigen, endosialin): (TS15, knock-in reporter) PMID:21402174
- Vezf1 (vascular endothelial zinc finger 1): (TS17, RNA in situ) PMID:9986727
- Prdm6 (PR domain containing 6): (TS19, RNA in situ) PMID:16537907
- Ufd1 (ubiquitin recognition factor in ER-associated degradation 1): (TS15, RNA in situ) PMID:10024240
- Pecam1 (platelet/endothelial cell adhesion molecule 1): (TS17, RNA in situ) PMID:10556292; (TS15, immunohistochemistry) PMID:11062473; 5 more
- Tmem100 (transmembrane protein 100): (TS19, knock-in reporter) PMID:20848592
- Hand2 (heart and neural crest derivatives expressed 2): (TS17, RNA in situ) PMID:8533092; (TS16, RNA in situ) PMID:9671575
- Ccn2 (cellular communication network factor 2): (TS16, RNA in situ) PMID:15376321
- Mrtfb (myocardin related transcription factor B): (TS17, knock-in reporter) PMID:15951419; (TS15, knock-in reporter) PMID:15951419
- Lrig1 (leucine-rich repeats and immunoglobulin-like domains 1): (TS17, RNA in situ) PMID:18848646
- Gja5 (gap junction protein, alpha 5): (TS15, RNA in situ) PMID:9285645
- Myocd (myocardin): (TS15, RNA in situ) PMID:12640126
- Gadd45b (growth arrest and DNA-damage-inducible 45 beta): (TS15, RNA in situ) PMID:21843656
- Tagln2 (transgelin 2): (TS15, RNA in situ) PMID:12049783
- Gadd45g (growth arrest and DNA-damage-inducible 45 gamma): (TS15, RNA in situ) PMID:21843656
- Plvap (plasmalemma vesicle associated protein): (TS15, immunohistochemistry) PMID:31813956
- Acvr1 (activin A receptor, type 1): (TS20, RNA in situ) PMID:7577669
- Rhob (ras homolog family member B): (TS17, RNA in situ) PMID:10906464
- Tgfb1 (transforming growth factor, beta 1): (TS15, RNA in situ) PMID:12815630
- Dll4 (delta like canonical Notch ligand 4): (TS15, RNA in situ) PMID:11798067

Further genes annotated to more specific terms (24):
- Cd34 (CD34 antigen)
- Dact1 (dishevelled-binding antagonist of beta-catenin 1)
- Dact3 (dishevelled-binding antagonist of beta-catenin 3)
- Ece1 (endothelin converting enzyme 1)
- Efna1 (ephrin A1)
- Egfl7 (EGF-like domain 7)
- Epha4 (Eph receptor A4)
- Ephb1 (Eph receptor B1)
- Ephb4 (Eph receptor B4)
- Fbln1 (fibulin 1)
- Foxc1 (forkhead box C1)
- Foxo1 (forkhead box O1)
- Gja4 (gap junction protein, alpha 4)
- Hey2 (hairy/enhancer-of-split related with YRPW motif 2)
- Hspg2 (perlecan (heparan sulfate proteoglycan 2))
- Notch3 (notch 3)
- Nsun2 (NOL1/NOP2/Sun domain family member 2)
- Plxna2 (plexin A2)
- Ptprb (protein tyrosine phosphatase receptor type B)
- Ptprm (protein tyrosine phosphatase receptor type M)
- Srf (serum response factor)
- Tbx1 (T-box 1)
- Tfap2b (transcription factor AP-2 beta)
- Tll1 (tolloid-like)

Identifier: EMAPA:16684
Parent terms: is a artery
Child terms with annotated genes: 1st arch artery (13); 2nd arch artery (16); 3rd arch artery (18); 4th arch artery (15); 6th arch artery (9)
